Relations of Homo sapiens PRICKLE4 in MSigDB transcription factor motif sets, through Pathway Commons

PRICKLE4 has its expression controlled by ETS2; SP1.